# inadequate

Organism: Homo sapiens
Source: Harmonizome dataset GeneRIF Biological Term Annotations
Set type: biological term
Association: gene-biological term associations from literature-supported statements describing functions of genes
Measurement: association by literature curation

Genes (41):
MBL2, EPO, UGT1A1, NPPB, F3, SERPINE1, POMC, GCG, PURA, IFNG, MTHFR, TNF, CTLA4, HAMP, DEFB4A, STX2, ITK, ITGA5, CALB2, TIMP3, ITGA1, LCT, THPO, TFPI, EGFR,
IDO1, CYP2D6, CD55, IL6, PAX5, GPT, SIRT1, PLAT, CYP2C19, MMP9, LOX, KCNK18, XRCC1, CDH1, CDH5, STXBP2
